mitotic actomyosin contractile ring assembly actin filament organization
Danio rerio, Gene Ontology annotations

Any actin filament organization that is involved in mitotic actomyosin contractile ring assembly.

Identifier: GO:1903479
Synonyms: actin filament organisation involved in contractile ring assembly involved in mitotic cytokinesis; actin filament organisation involved in mitotic actomyosin contractile ring assembly; actin filament organization involved in mitotic actomyosin contractile ring assembly
Parent terms: is a mitotic cell cycle process; is a actomyosin contractile ring assembly actin filament organization; part of mitotic actomyosin contractile ring assembly
Aspect: biological process
Evidence codes: IBA biological aspect of ancestor

Genes annotated directly (1):
- iqgap2 (IQ motif containing GTPase activating protein 2): involved in, IBA
